Module: M16.29
Species: Homo sapiens
Database: BloodGen3 blood transcription modules
Module aggregate: A8
Method: co-expression across 16 blood transcriptome conditions

Genes (62):
- ZBTB38 (zinc finger and BTB domain containing 38)
- HS.540121
- HS.567392
- HS.575603
- HS.62314
- MAP4K3 (mitogen-activated protein kinase kinase kinase kinase 3)
- GATC (glutamyl-tRNA amidotransferase subunit C)
- ERO1B (endoplasmic reticulum oxidoreductase 1 beta)
- FIGNL1 (fidgetin like 1)
- UFL1 (UFM1 specific ligase 1)
- THYN1 (thymocyte nuclear protein 1)
- ICE2 (interactor of little elongation complex ELL subunit 2)
- ABCC1 (ATP binding cassette subfamily C member 1 (ABCC1 blood group))
- PPP2R1B (protein phosphatase 2 scaffold subunit Abeta)
- LIN9 (lin-9 DREAM MuvB core complex component)
- ZNF567 (zinc finger protein 567)
- CASP6 (caspase 6)
- KAT6B (lysine acetyltransferase 6B)
- SLAIN1 (SLAIN family member 1)
- ZNF92 (zinc finger protein 92)
- PIGW (phosphatidylinositol glycan anchor biosynthesis class W)
- PDE6B (phosphodiesterase 6B)
- LOC645052
- GOLGA6B (golgin A6 family member B)
- MCCC2 (methylcrotonyl-CoA carboxylase subunit 2)
- OPN3 (opsin 3)
- TNRC6C (trinucleotide repeat containing adaptor 6C)
- OR7E156P (olfactory receptor family 7 subfamily E member 156 pseudogene)
- ZNF138 (zinc finger protein 138)
- ZNF121 (zinc finger protein 121)
- GFPT1 (glutamine--fructose-6-phosphate transaminase 1)
- CDKAL1 (CDKAL1 threonylcarbamoyladenosine tRNA methylthiotransferase)
- ZNF813 (zinc finger protein 813)
- ZNF493 (zinc finger protein 493)
- C4orf46 (chromosome 4 open reading frame 46)
- BCOR (BCL6 corepressor)
- ZNF679 (zinc finger protein 679)
- PARG (poly(ADP-ribose) glycohydrolase)
- HLTF (helicase like transcription factor)
- MAML2 (mastermind like transcriptional coactivator 2)
- MDN1 (midasin AAA ATPase 1)
- STMN1 (stathmin 1)
- GALNT12 (polypeptide N-acetylgalactosaminyltransferase 12)
- CDK8 (cyclin dependent kinase 8)
- ANKRD26 (ankyrin repeat domain 26)
- TRIM35 (tripartite motif containing 35)
- METTL6 (methyltransferase 6, tRNA N3-cytidine)
- LBH (LBH regulator of Wnt signaling pathway)
- DUSP10 (dual specificity phosphatase 10)
- HEMK2 (HemK methyltransferase 2, ETF1 glutamine and histone H4 lysine)
- LOC96610
- VNN2 (vanin 2)
- LOC388681
- LRRC40 (leucine rich repeat containing 40)
- CAMK2D (calcium/calmodulin dependent protein kinase II delta)
- PKD2 (polycystin 2, transient receptor potential cation channel)
- FAM76A (family with sequence similarity 76 member A)
- ECHDC1 (ethylmalonyl-CoA decarboxylase 1)
- NUS1 (NUS1 dehydrodolichyl diphosphate synthase subunit)
- ARMC10 (armadillo repeat containing 10)
- POLR2M (RNA polymerase II subunit M)
- DHFR2 (dihydrofolate reductase 2)
